Gene list: Spliceosome
Organism: Danio rerio
Source: FishEnrichr library KEGG 2019
Set type: genes taking part in a curated pathway

Genes (134):
- acin1a (apoptotic chromatin condensation inducer 1a)
- acin1b (apoptotic chromatin condensation inducer 1b)
- alyref (Aly/REF export factor)
- aqr (aquarius intron-binding spliceosomal factor)
- bcas2 (BCAS2 pre-mRNA processing factor)
- bud31 (BUD31 spliceosome associated protein)
- ccdc12 (coiled-coil domain containing 12)
- cdc40 (cell division cycle 40 homolog (S. cerevisiae))
- cdc5l (cell division cycle 5 like)
- cherp (calcium homeostasis endoplasmic reticulum protein)
- crnkl1 (crooked neck pre-mRNA splicing factor 1)
- ctnnbl1 (catenin, beta like 1)
- cwc15 (CWC15 spliceosome associated protein)
- ddx23 (DEAD (Asp-Glu-Ala-Asp) box polypeptide 23)
- ddx39b (DExD-box helicase 39B)
- ddx42 (DEAD-box helicase 42)
- ddx46 (DEAD-box helicase 46)
- ddx5 (DEAD-box helicase 5)
- dhx15 (DEAH-box helicase 15)
- dhx16 (DEAH-box helicase 16)
- dhx38 (DEAH-box helicase 38)
- dhx8 (DEAH-box helicase 8)
- eftud2 (elongation factor Tu GTP binding domain containing 2)
- eif4a3 (eukaryotic translation initiation factor 4A3)
- hnrnpa1a (heterogeneous nuclear ribonucleoprotein A1a)
- hnrnpa1b (heterogeneous nuclear ribonucleoprotein A1b)
- hnrnpa3 (heterogeneous nuclear ribonucleoprotein A3)
- hnrnpcb (heterogeneous nuclear ribonucleoprotein C b)
- hnrnpm (heterogeneous nuclear ribonucleoprotein M)
- hnrnpua (heterogeneous nuclear ribonucleoprotein Ua)
- hnrnpub (heterogeneous nuclear ribonucleoprotein Ub)
- hnrpkl (heterogeneous nuclear ribonucleoprotein K, like)
- hsc70 (heat shock cognate 70)
- hsp70.1 (heat shock cognate 70-kd protein, tandem duplicate 1)
- hsp70.3 (heat shock cognate 70-kd protein, tandem duplicate 3)
- hsp70l (heat shock cognate 70-kd protein, like)
- hspa1b (heat shock protein family A (Hsp70) member 1B)
- hspa8 (heat shock protein 8)
- isy1 (ISY1 spliceosome associated protein)
- lsm2 (LSM2 homolog, U6 small nuclear RNA and mRNA degradation associated)
- lsm3 (LSM3 homolog, U6 small nuclear RNA and mRNA degradation associated)
- lsm4 (LSM4 homolog, U6 small nuclear RNA and mRNA degradation associated)
- lsm5 (LSM5 homolog, U6 small nuclear RNA and mRNA degradation associated)
- lsm6 (LSM6 homolog, U6 small nuclear RNA and mRNA degradation associated)
- lsm7 (LSM7 homolog, U6 small nuclear RNA and mRNA degradation associated)
- lsm8 (LSM8 homolog, U6 small nuclear RNA associated)
- magoh (mago homolog, exon junction complex subunit)
- ncbp2 (nuclear cap binding protein subunit 2)
- phf5a (PHD finger protein 5A)
- plrg1 (pleiotropic regulator 1)
- ppie (peptidylprolyl isomerase E (cyclophilin E))
- ppih (peptidylprolyl isomerase H (cyclophilin H))
- ppil1 (peptidylprolyl isomerase (cyclophilin)-like 1)
- pqbp1 (polyglutamine binding protein 1)
- prpf18 (PRP18 pre-mRNA processing factor 18 homolog (yeast))
- prpf19 (pre-mRNA processing factor 19)
- prpf3 (PRP3 pre-mRNA processing factor 3 homolog (yeast))
- prpf31 (PRP31 pre-mRNA processing factor 31 homolog (yeast))
- prpf38a (pre-mRNA processing factor 38A)
- prpf38b (pre-mRNA processing factor 38B)
- prpf4 (pre-mRNA splicing tri-snRNP complex factor PRPF4)
- prpf40a (PRP40 pre-mRNA processing factor 40 homolog A)
- prpf6 (PRP6 pre-mRNA processing factor 6 homolog (S. cerevisiae))
- prpf8 (pre-mRNA processing factor 8)
- puf60a (poly-U binding splicing factor a)
- rbm17 (RNA binding motif protein 17)
- rbm22 (RNA binding motif protein 22)
- rbm25a (RNA binding motif protein 25a)
- rbm25b (RNA binding motif protein 25b)
- rbm8a (RNA binding motif protein 8A)
- rbmx (RNA binding motif protein X-linked)
- rp9 (RP9 pre-mRNA splicing factor)
- sart1 (spliceosome associated factor 1, recruiter of U4/U6.U5 tri-snRNP)
- sf3a1 (splicing factor 3a, subunit 1)
- sf3a2 (splicing factor 3a, subunit 2)
- sf3a3 (splicing factor 3a, subunit 3)
- sf3b1 (splicing factor 3b, subunit 1)
- sf3b2 (splicing factor 3b, subunit 2)
- sf3b3 (splicing factor 3b, subunit 3)
- sf3b4 (splicing factor 3b, subunit 4)
- sf3b5 (splicing factor 3b, subunit 5)
- sf3b6 (splicing factor 3b, subunit 6)
- slu7 (SLU7 homolog, splicing factor)
- smndc1 (survival motor neuron domain containing 1)
- snrnp200 (small nuclear ribonucleoprotein 200 (U5))
- snrnp27 (small nuclear ribonucleoprotein 27 (U4/U6.U5))
- snrnp40 (small nuclear ribonucleoprotein 40 (U5))
- snrnp70 (small nuclear ribonucleoprotein 70 (U1))
- snrpa (small nuclear ribonucleoprotein polypeptide A)
- snrpa1 (small nuclear ribonucleoprotein polypeptide A')
- snrpb (small nuclear ribonucleoprotein polypeptides B and B1)
- snrpb2 (small nuclear ribonucleoprotein polypeptide B2)
- snrpc (small nuclear ribonucleoprotein polypeptide C)
- snrpd1 (small nuclear ribonucleoprotein D1 polypeptide)
- snrpd2 (small nuclear ribonucleoprotein D2 polypeptide)
- snrpd3l (small nuclear ribonucleoprotein D3 polypeptide, like)
- snrpe (small nuclear ribonucleoprotein polypeptide E)
- snrpf (small nuclear ribonucleoprotein polypeptide F)
- snrpg (small nuclear ribonucleoprotein polypeptide G)
- snu13a (SNU13 homolog, small nuclear ribonucleoprotein a (U4/U6.U5))
- snu13b (SNU13 homolog, small nuclear ribonucleoprotein b (U4/U6.U5))
- snw1 (SNW domain containing 1)
- srsf10b (serine and arginine rich splicing factor 10b)
- srsf1a (serine and arginine rich splicing factor 1a)
- srsf1b (serine and arginine rich splicing factor 1b)
- srsf2a (serine and arginine rich splicing factor 2a)
- srsf2b (serine and arginine rich splicing factor 2b)
- srsf3b (serine and arginine rich splicing factor 3b)
- srsf4 (serine and arginine rich splicing factor 4)
- srsf5a (serine and arginine rich splicing factor 5a)
- srsf5b (serine and arginine rich splicing factor 5b)
- srsf6a (serine and arginine rich splicing factor 6a)
- srsf6b (serine and arginine rich splicing factor 6b)
- srsf7a (serine and arginine rich splicing factor 7a)
- srsf7b (serine and arginine rich splicing factor 7b)
- srsf9 (serine and arginine rich splicing factor 9)
- syf2 (SYF2 pre-mRNA-splicing factor)
- tcerg1a (transcription elongation regulator 1a (CA150))
- tcerg1b (transcription elongation regulator 1b (CA150))
- thoc1 (THO complex 1)
- thoc2 (THO complex 2)
- thoc3 (THO complex 3)
- tra2a (transformer 2 alpha homolog)
- tra2b (transformer 2 beta homolog)
- txnl4a (thioredoxin-like 4A)
- u2af1 (U2 small nuclear RNA auxiliary factor 1)
- u2af2a (U2 small nuclear RNA auxiliary factor 2a)
- u2af2b (U2 small nuclear RNA auxiliary factor 2b)
- u2surp (U2 snRNP-associated SURP domain containing)
- usp39 (ubiquitin specific peptidase 39)
- wbp11 (WW domain binding protein 11)
- xab2 (XPA binding protein 2)
- zgc:163098 (zgc:163098)
- zmat2 (zinc finger, matrin-type 2)
